Organism: Homo sapiens
Source: Harmonizome dataset GO Biological Process Annotations
Set type: biological process
Association: gene-biological process associations from curated gene annotations
Measurement: association by literature curation

Genes (13):
OXTR, ADRA2A, OXT, ADRA2C, CRH, P2RY12, FFAR3, C5, HRH3, AGTR2, P2RY1, ADRA2B, AGT

Set: regulation of norepinephrine secretion
Any process that modulates the frequency, rate or extent of the regulated release of norepinephrine. (Gene Ontology, GO_0014061)
Link: http://amigo.geneontology.org/amigo/term/GO:0014061
